Set: TE617T SOFT TISSUE
Species: Homo sapiens
Database: Enrichr library Cancer Cell Line Encyclopedia
Set type: genes highly expressed in a cancer cell line relative to other lines
Resource: https://portals.broadinstitute.org/ccle/home

Genes (197):
CBLN2 CREM MDGA2 EPHA5 DEFB129 COL11A1 HYAL2 COL14A1 ATP2B1 TYMSOS FZD8 KCNJ4 CDC14C CHD5 CDH10 OR3A2 PRSS12 TMC1 ELFN1 TECRL VTA1 NR5A2 CYS1 IL27RA ADGRL3
PALM3 HEYL CA11 ABCD2 REEP2 LOC100506718 USP9X SYCE1 KANK3 ASXL3 LOC100652911 PDZD4 FZD4 SLITRK5 CACNA2D2 MMP10 MEIOB SOX2 PRSS30P SLC39A10 FLT4 PCDH9 LOC730098 PCDHGA11 FAM171B
BARX1 TLE6 FGF10 RBPMS2 DIO2 RAPGEF2 GJA3 PPM1E SPMIP2 MAMSTR B4GALNT1 GLA LOC728052 CHST7 ACOX1 MAGEA4 DLGAP1 FAM182B PGAP6 NDST3 LOC338758 UNC13A SGCG FSTL5 UTS2B
PLD1 FLRT2 GABRD NKX3-2 NMBR CASP9 CTNNA2 LRRC73 SMPX NXPH1 TBC1D32 FCN3 OR3A1 ADAP2 DNAH7 CDH19 ROBO2 LOC645722 SCARF2 LOC100505930 LINC00472 SLF1 CYP26A1 GPR3 S1PR5
SYPL2 SLIT2-IT1 NRG1 GALNT16 LOC100506731 SOSTDC1 LINC00052 CALHM4 LOC100128511 SKIDA1 CERS1 NCAM2 COLGALT2 ADGRB3 NDST4 UNC5C MED14 MIR99AHG DACH2 FOLH1 CFAP206 ECEL1 LOC643072 KCNQ2 FAM9C
MAP3K12 LAMC3 HSD17B14 ODZ3 MGC45800 PI15 LOC100507077 USP44 CCDC8 LOC100144602 NTS RERGL HBQ1 CSMD3 PCDH19 SEMA3D SYCE3 RND2 TM6SF2 TMEM221 SLC25A35 LRP6 SUSD2 CHRNA3 LRRN3
CHST2 SFTA1P CALCRL LTK BMPR1B LOC339535 EOMES CDIN1 NEBL CDH7 EPHA7 BMP3 SNAPC2 PIANP BRINP3 OLFM3 KIAA0825 LGI1 XK PEDS1 CADM2 CCDC184 CHRM3 CROCC DSC1
ENHO COMMD1 SLC38A4 MIR1915HG ARMCX4 RTBDN KCNJ2 ZNF442 SPATA2L ZMYND10 ERBB4 TBX2 PCDH17 SLC17A7 PLEKHG2 TMEM59L CA4 LRP1B ACOT12 CD34 PSMG3-AS1 SLC43A2
